Organism: Drosophila melanogaster
Source: FlyEnrichr library GO Biological Process 2018
Set type: genes annotated to a Gene Ontology biological process

Genes (11):
- C1GalTA (Core 1 Galactosyltransferase A)
- CG18558 (uncharacterized protein)
- CG2975 (uncharacterized protein)
- CG2983 (uncharacterized protein)
- CG3119 (uncharacterized protein)
- CG34056 (uncharacterized protein)
- CG34057 (uncharacterized protein)
- CG34451 (uncharacterized protein)
- CG34452 (uncharacterized protein)
- CG8708 (uncharacterized protein)
- tgy (twiggy)

Gene set: O-glycan processing, core 1 (GO:0016267)
